Gene list: UDP-N-acetylglucosamine biosynthetic process
Species: Homo sapiens
Database: Harmonizome dataset GO Biological Process Annotations 2023
Description: The chemical reactions and pathways resulting in the formation of UDP-N-acetylglucosamine, a substance composed of N-acetylglucosamine, a common structural unit of oligosaccharides, in glycosidic linkage with uridine diphosphate. (Gene Ontology, GO_0006048)
Link: http://amigo.geneontology.org/amigo/term/GO_0006048
Set type: biological process
Association: gene-biological process associations from curated gene annotations
Measurement: association by literature curation

Genes (9):
- GNPNAT1 (glucosamine-phosphate N-acetyltransferase 1)
- GFPT2 (glutamine--fructose-6-phosphate transaminase 2)
- UAP1L1 (UDP-N-acetylglucosamine pyrophosphorylase 1 like 1)
- AMDHD2 (amidohydrolase domain containing 2)
- GFPT1 (glutamine--fructose-6-phosphate transaminase 1)
- UAP1 (UDP-N-acetylglucosamine pyrophosphorylase 1)
- PGM3 (phosphoglucomutase 3)
- GNPDA1 (glucosamine-6-phosphate deaminase 1)
- GNPDA2 (glucosamine-6-phosphate deaminase 2)
